microRNA set: NuA4 histone acetyltransferase complex binding (GO:0062060)
Species: Mus musculus
Database: miEAA, GO Annotations indirect mature

microRNAs (1):
- mmu-miR-340-5p
